# cellular response to X-ray

Organism: Mus musculus
Source: Gene Ontology annotations
Aspect: biological process
Evidence codes: IDA direct assay; IEA electronic annotation; IMP mutant phenotype; ISO sequence orthology

Any process that results in a change in state or activity of a cell (in terms of movement, secretion, enzyme production, gene expression, etc.) as a result of X-ray radiation. An X-ray is a form of electromagnetic radiation with a wavelength in the range of 10 nanometers to 100 picometers (corresponding to frequencies in the range 30 PHz to 3 EHz).

Genes annotated directly (10):
- Atm (ataxia telangiectasia mutated): involved in, IEA; ISO
- Ccnd2 (cyclin D2): acts upstream of or within, IMP PMID:23714078
- Lcn2 (lipocalin 2): involved in, IEA
- Nipbl (NIPBL cohesin loading factor): involved in, IEA; ISO
- Nucks1 (nuclear casein kinase and cyclin-dependent kinase substrate 1): involved in, IEA; ISO
- Prap1 (proline-rich acidic protein 1): involved in, IMP PMID:32629119
- Sfrp1 (secreted frizzled-related protein 1): involved in, IDA PMID:19778523
- Sfrp2 (secreted frizzled-related protein 2): involved in, IDA PMID:19778523
- Xrcc5 (X-ray repair complementing 5): involved in, ISO
- Xrcc6 (X-ray repair cross complementing 6): involved in, ISO

Identifier: GO:0071481
Synonyms: cellular response to X-ray radiation stimulus
Parent terms: is a response to X-ray; is a cellular response to ionizing radiation
